Organism: Homo sapiens
Source: Enrichr library ENCODE TF ChIP-seq 2015 (part 1 of 2)
Set type: target genes near binding peaks of a transcription factor in ChIP experiments
Resource: http://genome.ucsc.edu/ENCODE/downloads.html

Genes (3149):
ALOXE3, CCDC85A, BRAT1, FGD6, TTC19, LOC100507373, ZNF280B, MATN2, PDK2, MRPS5, NCEH1, PRSS56, FGFBP2, GALNT16, LCN10, MIR4761, LOC100130987, SLC14A1, PEG10, ASF1B, STAU2, CRYM, LOC100505478, BNIP2, MAFG-AS1,
TTLL4, MIR1181, F5, NAE1, XKR8, SUDS3, POU2F3, AJUBA, ARL6IP6, RPL36A-HNRNPH2, RNU4ATAC, PCOTH, TAFA2, LINC02875, FAM221B, PLEKHG4, UBE2O, CDC37L1, UNKL, MAPK9, TGOLN2, RBPMS, INO80D, UBTD2, TUBB2A,
MYO1B, CLU, INSIG2, TMEM50B, EID2, LOC440288, ITGA10, ERP29, CEACAM8, FBXW5, ADSS1, LOC80054, NFKBIL1, EIF4EBP3, SRRM3, IFNG, CDS2, QSER1, ATN1, RPL11, CMTM4, FAM194C, LOC255512, CEACAM5, TTLL1,
SCN3A, INSYN2B, RSL24D1, UBR7, RUSC2, DNPH1, FMNL3, PKIG, DPP8, BARX2, INKA2, SRSF9, SEMA3G, RAVER2, LOC285626, BCS1L, FGF8, TADA2B, MIR4739, RETREG3, COL9A2, DMAC2, FBXL9P, HSPA2, APP,
SCAI, ELAPOR1, ERCC4, SLC48A1, TOX4, GAB3, ZNF843, BOD1L1, LZIC, PKN3, C19orf12, BEND3, FXR1, DDX27, CFAP77, DLGAP1-AS1, MYO10, CHST2, POLR2D, MIR3654, FAM8A1, NLRX1, SPAST, LOC100507600, MLLT11,
GLIPR1L2, YME1L1, LOC100507050, SLC16A11, BCRP2, MACC1, PAK6, ZBTB45, SACK1D, CDCA8, LRAT, LXN, DACT3, USB1, ZNF684, CT45A6, EEF1AKMT2, FGFBP3, PCDHGA2, MYO1D, ZNF702P, FAF1, ABR, TRAM2, TM7SF2,
TMEM44, NCOR1, CPE, GAD1, ZNF706, ELOA2, LOC100131094, MIR4505, UNC5B, ANTKMT, PRSS50, FOXD2, LIMK2, MAP7, CDC27, BEST4, LINC01621, USP32, EDN2, NADK2, CHCHD5, TRIM41, MT1DP, UNC45A, PRKAB2,
CRACDL, DAB2, NCOA3, DENR, SELENOM, RUFY2, PCDHB7, LOC100507246, HBEGF, ANKRD63, SEC24B, MYD88, LOC100505826, ALDH1A2, RAX, JUP, SLC17A7, MTERF1, MIR29B1, H4C4, SLC7A7, SMCP, SNTA1, MYRF, TP53,
FLJ25758, WDR82, NR4A1, HMSD, NCBP2, SDC1, MIR1238, SLC16A14, SF3A3, VPS13D, PPM1G, ETS2, USP47, OTOP2, RRP9, F2R, CNOT10, OCRL, TNNI2, EPHB3, GGA1, ZFAND4, ZNF555, TMC4, RAB12,
CREB3L4, FAM76A, IFI27L2, FGF18, TNFAIP8L2-SCNM1, MIR1915HG, MAP3K15, PAX2, RNF214, SLC25A30, CLOCK, GREB1L, CASKIN1, SNAR-G2, KIFAP3, ARPC1A, C20orf96, RNF39, PIGC, CIAO3, MIR375, LOC100132707, TMEM192, SLC7A6, KRI1,
LOC728066, LOC100507096, PSMD11, ZC3HAV1, LOC145783, PLCB2, MAFB, TRIM13, PIGO, CCDC7, SOST, MIR3663, PRPF18, MIR1245B, FFAR1, TIGD5, DPH7, MAIP1, RBM17, SLC4A1AP, GEMIN4, PTP4A1, CBLL1, ZNF786, INPP5F,
DYNLL1, VCF2, CDK3, CDKN2B-AS1, LRRC71, ARL2, P4HA2, BTBD17, USP2, FAM220A, HAO2, PSMC4, SNAPC5, ULBP3, DACT1, PARP14, CNNM4, SATB2, SVIP, CEBPD, MIR3158-1, MYO7A, SPHK1, SYT8, ZNF665,
TMEM208, TMEM105, LTBP2, ADAMTS17, AKAP1, FRAS1, MGAT5B, LOC387646, SGPP1, C3orf49, RPGR, SLC30A4, GNAT1, SNRPE, GFER, CEACAM6, MAT2B, CBLN3, STAG1, AANAT, FAM171B, BORCS5, MIR449B, GPKOW, LIAT1,
MIDN, PPP1CB, LOC645513, TLCD3B, ANKRD39, SPMIP4, RBM19, XDH, LINC02389, ARMC10, ZNF580, TP53BP2, FASN, ZNF778, LOC100505549, C1orf210, SMARCD1, MIR3687, ESRP1, STAM2, PTGER1, RRAGB, ART4, TRIM47, FOXS1,
WDR38, GFM1, BEND6, SRSF8, DEFB123, POLR2J, GRAMD1C, OVCA2, TEX264, PTPRE, RAB13, POPDC1, CCDC127, COIL, ELOVL4, GP2, FXR2, LMOD3, DESI2, ARHGAP22, CEMIP, P4HTM, SKIC3, SPDL1, A1BG,
SCAP, PCDHB17P, DLX3, ADGRG3, FJX1, TTC32, AADAT, RTN4RL2, EDN1, POFUT3, LOC100507501, ZBTB11, PLPP3, LOC339593, MED4, POLM, DTWD2, TMEM92, CACNA1H, REV1, GCHFR, MYLIP, PRMT2IP, RGS9, ATP6V1D,
ERICH5, EIF2S3, RAMP1, SNAPC4, FRS3, AFDN, SH3RF1, TGFB3, ENTPD7, THAP11, RPL18A, COMTD1, STX11, VTRNA1-2, MIR29A, SEPTIN9, DGKD, PEX26, ECI1, KIF21A, ALG3, SIK2, SLC14A2, RAB24, RBM15,
PPOX, GATA6, DOCK6, BICDL3P, RGS6, CCDC59, RNF43, EIF5B, RNF126, PCDHGA3, GUSBP2, LMBRD1, CDKN2B, SLC35B4, RHOC, C1QC, HAPLN3, GATAD1, CYP4V2, SUGCT, ACOX1, SULF2, CASP10, GALNT18, MED20,
CPNE4, EXOSC6, FRMD5, PTDSS2, MRGPRF, LINC01600, SOCS1, EEF1D, CBX6, MEI1, FHOD3, FNDC1, SLC25A38, LOC340073, KCNG3, TPTE2P6, FNDC5, PPP1R3B, RAPGEF6, CASP8, UBQLN4, ITGA9, INTS14, PENK, ZNF551,
PALD1, LGI4, PPIH, ELOF1, RBBP8NL, FIBP, CEBPA, UCHL5, NABP2, SSBP1, TOM1L1, LMO1, ABCE1, LOC285375, DEDD, NPPA-AS1, ARHGEF16, CCDC83, LCE3A, FAM66D, ANKRD30BL, PAH, TRIB3, EML2, STXBP2,
PTK2, CASTOR3P, PSMC3IP, COL26A1, TMEM65, AGBL3, EPB41L4B, BAK1, SLC26A2, SNORA71E, PDZD9, MGAT2, RGS3, RPL38, SLC35E4, ABCB10, RASIP1, ZC3H13, THBS1, TNFRSF11A, LOC284632, PRIM2, AFF1, EIF4E2, MIR129-1,
ZNF772, ZNF620, SAXO5, TBC1D2, MARVELD2, PSG11, NUGGC, ADCK5, RAB11FIP2, BAG1, ERLIN2, DYNLT2, SUOX, BECN1, FRMD6-AS1, NYAP1, STEAP1, LOC100130855, BATF3, CRBN, MYBL1, GORASP2, STK32B, FAM66C, TUFM,
ARHGAP27, LOC284801, LOC100131096, EPPIN, MIR193A, PSORS1C2, ST8SIA2, TMEM144, DDX20, EIF2D, GUSBP5, GNPTAB, CXCR5, GYS1, ANP32B, TLR3, MCIDAS, LOC284950, ZBBX, MIR3131, LOC100505666, TDP2, HOXD12, PPA2, TTYH1,
SFTPA2, PITPNC1, SLC22A11, RPRM, BCAR3, LRRK1, SCARA5, METTL2A, AGO2, TMEM121, LHPP, FBXO4, NMU, UNC79, POLR2H, RIF1, CS, CEP85, COMMD6, DCAF1, USP4, P4HA1, PCDHGA4, STN1, CD160,
ASB12, ADRA1B, MAMLD1, SMIM29, TSPAN16, LOC284294, PRNT, RAB5IF, NPR3, ODR4, PPDPF, PLXNA2, MIR4709, ITPRIPL2, MDC1, COPZ1, UBAC1, SH3GLB2, RASD1, LOC152217, FIGLA, SNORD139, RPS3A, ZNHIT6, DDX46,
KRTAP5-5, TSHR, DCXR, TIGD1, TTC5, SLIT3, RERG, LOC100630923, LINC00460, IFI35, ZNF221, ABCA2, MARCHF5, STK17A, SLC60A2, CELF1, GNAS, BBS10, ADCY4, FAM3C, ZFP14, SNAR-I, RASGRP1, NEMF, LOC100129196,
CA11, IGFBP6, TPD52L1, ACBD5, VSIR, C1GALT1, RBPJL, MIR138-1, RNASE8, AARS2, ZBTB42, SPG11, VIRMA, MTOR, MAP4K2, ALOX12P2, ADAMTSL2, PITPNM1, TK1, CYB5R4, ELMOD2, EHD2, LOXHD1, DRC2, PPIF,
RELT, ATXN7L1, DHRS13, DLK2, HOXA9, VPS13C, CRY1, SLC35B2, SYS1, ARV1, IL12A, BATF2, GLIPR1L1, PRICKLE4, NMT2, RNLS, HMGB3P1, FBXO34, CDKN3, COX6A1, NAPB, MIR145, VPS35L, MLF2, OSBPL3,
ZNF114, RIGI, ECE2, MAPKBP1, GCG, SLC39A8, MICAL3, PSTK, PLEKHJ1, ENDOG, APOBEC3B, USH1G, ZNF354A, TUBGCP5, ATP5ME, NES, DDX11L10, LRRC58, C1orf54, APBB2, ALKBH2, PRICKLE3, NAPA, XKR9, PLXDC1,
SNAR-G1, PAGE4, NAA20, SNORA52, TBC1D9B, CYSRT1, MISO1, CHD1L, LOC100506474, MEST, NPDC1, PCTP, SGF29, MIR4686, FGF7, SNCG, POLR1F, AMFR, TEN1, IER3, PCDHB5, HTR7, IGSF9, INTS7, IMP3,
TNFRSF14, GSE1, TNIK, TRPC7, FBXO43, SPP1, ANXA9, ENOSF1, PARK7, RBBP5, SLC25A44, MYLK4, SUMF2, CCDC144A, VPS18, TGFB1, STAB2, CCNL2, LINC00229, ZNF180, SCGB2A2, COCH, FLRT3, LOC344967, ATG16L1,
ZNF398, CISH, SLC26A6, CLDN1, H4C3, SIRT5, RHOT1, GDPD2, RAB6A, STUM, GDE1, ABLIM3, ZNF425, MIR1908, LBX2, EHD1, PIM1, CEBPE, TRIM69, ITLN2, EIF2S1, LOC731223, NSFL1C, MATN4, VPS4A,
LOC285954, PERP, LOC727710, SLC20A1, ELF3, WARS1, ANKRD6, POLR2J4, COPS4, METTL5, RGS10, METAP1, FAM201A, PPIB, ACOT13, ELN, ABCD4, CAMTA2, PNPLA4, RGMB, MIR769, CDK5RAP3, UNC5CL, RBIS, CCDC73,
CDAN1, PPP4R3B, FLNA, LOC100506874, CIB2, UQCC2, MMAA, SLAIN2, MED12L, MEAF6, HIVEP3, NOL7, AGAP2-AS1, RTN4RL1, ANXA2R, FRA10AC1, ELP6, MIR3648-1, LPAR3, PRKCG, AKAP8L, METTL25, EHBP1L1, APOA5, LOC100288181,
SHC4, LOC100129961, NSG2, SLC37A1, BRPF3, MUS81, KAZALD1, ZNF638, NBN, GINS4, TSLIG3C, IL27, KHK, CTHRC1, LOC285847, CATSPER4, FYTTD1, C1QL4, HADHA, LAMTOR1, CYP27B1, IBA57, INTS1, HRK, MSH3,
XPO5, EXD1, CCDC69, AFTPH, SLC25A42, DHFR, EIF2B4, SBK2, LOC285965, ZNF554, NT5C, ARSA, LINC00482, SH3BGRL3, ARL6IP1, SPRYD7, VEGFA, ITGA1, MTNR1A, LOC100289019, TPGS1, PTPN18, WSCD2, HCN3, LOC84856,
NHEJ1, FARS2, NFKBIA, DPYSL5, MIR22, RAB1A, HPD, TBX6, GAMT, WIF1, LOC100009676, TNFSF12, LOC340544, LOC100128338, KREMEN2, CUL5, ZFTA, FAM171A2, NPNT, CNNM2, ZNF594, ADPGK, MIEN1, FAM50B, KCNH4,
GRM8, STX16-NPEPL1, ARPC3, ZNF33A, DYNC2H1, ANKLE2, LOC339666, GASK1B, ZNF212, ZNRF1, GPR37L1, CPNE8, TBC1D8, C20orf203, CNNM3, HOXA10, CCDC85B, SCNN1G, TSC2, APOA1, SOX9, SCN2A, EOMES, PAN2, PAIP2,
OAT, KIF26B, RBM15B, CEACAM1, SNHG7, LOC100505676, CNIH1, GSS, CTNNA3, NHS, NPFF, ATP5MK, LINC00475, CPS1-IT1, FITM2, SIGLECL1, PRRC2C, ZNF134, DOK2, ZNF525, IPO13, METTL2B, EP300, MS4A15, LOC729020,
SLC9A8, PDE5A, GLIS2, RUSC1-AS1, HPX, HES7, MAPT, HSD17B11, RPL26L1, STAG2, ESPL1, SRCIN1, COL6A4P1, MOB3B, ISCU, CIART, FAM91A1, HTR1E, EMP2, BRF2, MTHFD1L, CACNG7, ZNF251, GDPD1, VKORC1,
ZSCAN20, ATXN3, RFC2, CERS1, PRND, ROBO3, SLC5A10, RRH, FXN, CLEC11A, SRGAP3, MACROH2A2, DAPK3, ATXN7L3, XPR1, LOC113230, ADNP, FSD1L, SEMA6B, MIR3158-2, EID2B, MEAK7, PJA2, ZNF674, AMDHD1,
POLR2J3, ARHGAP40, SMYD5, POU2F2, CATSPERZ, MIR4645, COX7B, NDUFB6, PPM1F, EHD3, LMBR1, MAP4K5, PRDM1, MBLAC2, GON7, ASNSD1, DGKA, TTC22, LOC100128191, TOMM20L, MRPS33, H6PD, C1QBP, ANKRD52, SNX18,
RBM4B, GADD45G, CETN4P, CSHL1, HINT3, ATP1B3, GHITM, SVIL, TRPT1, LOH12CR2, COL27A1, MIR1260B, TRIOBP, HFM1, PLCD3, CEMIP2, BACE2, CCDC90B, DDX50, C15orf40, THBS3, PPARD, SAT1, PALM3, NFKB2,
STIM2, HS3ST3B1, PRPSAP1, COX15, PTPN6, INHBE, FIBCD1, LOC100652739, IL36R, KIAA0040, RRAGA, ZNF511, KITLG, LINGO1, MIR153-1, CFAP418, MKS1, FNTB, INPP5E, MIR770, PINX1, COL13A1, EPB41L4A-AS1, YDJC, NOG,
CSK, GJC3, LY6K, ACBD7, TOMM22, RPLP0, LATS2, SNAR-H, LMBR1L, DOCK3, GRK2, EEF2K, HSPA4L, QTRT1, MIR3613, FSTL4, LPIN3, GUK1, PRSS35, COQ10A, P4HA3, CHAF1A, U2AF1, LOC100506746, TMEM255B,
MIF, SPINK2, ZNF282, CDC73, KIF27, LMTK2, ANKRD20A2P, GALT, PDGFD, RAB27A, CORO1C, DOCK5, TOR4A, RWDD3, PRPF6, EPHA4, MGC72080, CCZ1B, MAN1A1, PLCB3, RAI1, CNTFR, MELTF, GSTA4, PCDHGA10,
EPHA1, MBTPS1, MTCH2, TP53RK, SPR, HNRNPU, SHTN1, CENPB, IDUA, RPL15, PLEC, CENPS-CORT, ABCA15P, FAXC, CCDC63, REEP5, LINC00574, SLC18A1, PCDHGA6, C5orf15, WDR62, PCDHB13, MYSM1, BTF3, PTPRF,
HDDC3, MED25, CGRRF1, GLTPD2, SNX17, LOC100132356, PRMT3, ZDHHC6, PYGO2, SLC33A2, DNAAF3, ALG5, TMEM116, SEC14L1, SGPL1, MINDY2, BAIAP2L1, TMEM184A, DDX18, CLTA, PPP1R9A, CFAP73, GPX8, WRAP73, TRIM29,
DDX10, NKX2-1, NOXA1, LOC100499227, ZNF593, ATM, PTGR1, PGLYRP2, MIR615, TMEM170A, GMFB, PABIR1, POLR2C, WDR89, COX6C, C12orf57, GH1, FUCA1, RMRP, CYB561D1, PEX10, ZMIZ1, TMEM106C, RAD52, LOC284837,
RET, MIR320B1, MIR601, LOC100507577, ZC3H7B, FAM66B, SMIM8, AKR1B1, KCNA2, NOM1, SIDT2, LRRC45, NRN1L, GPR160, HNRNPK, PCNA, HSD17B14, EIF3F, SSH2, SLC9A4, MIR4638, TRADD, MIR1915, MAT1A, ARPC5,
SNHG20, TMEM51-AS1, GJB4, H2AX, ESS2, SH3GLB1, CBR4, CFAP58, POLR3A, KAT5, RFK, ESAM, RSAD1, AHCY, TUBGCP6, SAPCD2, SNORA17B, GPR156, KRTCAP2, TAFA3, GRIN2C, CPSF1, ZNF611, TCERG1, ARMC12,
ZNF783, PCDHGA9, TXNRD1, CNKSR1, KLHDC8B, COG8, PRPF40B, ERMARD, TEF, HACE1, C2CD5, ABCA17P, NKIRAS1, FCHSD2, PSD3, NPY1R, C1orf52, MRPL39, GRIN3B, DOCK8, PDCD11, RGS4, IRAK2, ALK, PSMB4,
GNAI3, RPL26, MDM2, YTHDF2, IPO9, ZNF266, ZFTRAF1, PCCB, ALKBH5, BMP1, CTPS1, PHLDA1, BTD, ATP6V0D1, PCDHA4, LOC100131060, NKD2, AMZ1, RPS4X, PCDH1, KISS1R, COX8C, SCARNA2, TTC21B, CTDSPL2,
TGM2, MORC2-AS1, PPP1R37, MPC1, OAF, SP9, TBX3, PLEKHG2, TMC5, CDKN2A, SYCP2L, RNF135, MATCAP1, HASPIN, SCAND1, MCM3AP-AS1, ZNF250, NEDD4L, GMIP, LINC02210, LOC100287616, ZNF34, CPZ, PNPO, NBL1,
BAMBI, PIP5K1A, PRSS48, ZNF559, TMBIM6, SAAL1, ZNF691, VDR, ALDH1B1, EML3, CYRIB, SLC37A4, PIERCE2, MCM10, AP4E1, SLC25A4, LINC00466, PRAC2, METTL25B, NOC3L, HS3ST1, ADIRF, ZFP64, BIRC2, FAM131C,
LIN9, ELOVL7, LOC100507194, TLR1, TBC1D25, WDR18, M6PR, MAML2, ZFC3H1, CREG2, MYBBP1A, GRIN2B, DDX11L2, REXO1, KCNIP2, PHACTR4, WDR70, ZFYVE9, MYL6, RAB11FIP4, EPB41L4A-DT, PAG1, TRAPPC3, HPCA, PRSS21,
CRLF3, RUFY4, ZNF765, TRPM5, PSMD9, FMO4, CALHM5, QRFP, TSC22D3, NTHL1, ABTB2, AAAS, PPP5C, MERTK, TMED3, TTC13, CFAP52, RPL32, LOC147804, MIR614, RUBCN, NAA80, DNAAF2, PELO, DENND1C,
MIR4521, LOC285593, TIPRL, AIF1L, TBPL1, LSM4, POU5F2, RPS15, KCNJ11, DNMBP, TESK2, SPEF1, LOC115110, ITGA3, PSMD1, MIR26A1, MIR4664, TMEM198, NDUFAB1, KIF26A, TPH2, ETFDH, MAT2A, NRTN, PHKG1,
MALL, PIH1D1, TUBBP5, KHDC1, MAST1, RBFA, ACCS, PIK3CA, ARF5, HNF1A-AS1, KIF1B, MIPEP, PAX9, SEC62, ERMP1, LOC645212, BOLA3, LHX2, BCAS4, ACSS2, GPATCH2, RBM45, MIR663A, GDF15, ACY1,
CACNB3, FES, ZBED11, CLPB, GNAI1, REX1BD, ARID5A, GATB, LOC401588, FIG4, MECOM, PDS5B, JRK, PRKAG1, HERC6, PRKCQ, ANKRD36, TMEM95, CRYBB2P1, ZNF417, STK4, H3P6, PDS5A, RASGRP2, MRGPRG-AS1,
ALG10B, SNORD115-47, HADHB, SKIL, ELAVL3, BICDL2, IARS1, SAMD5, TGFA, VMO1, SEMA5B, SLC5A5, MAPK1, SHOC2, SNORA17A, LOC100133461, UBA6-DT, KLF14, C1orf220, UBE3D, ELAPOR2, TMEM201, TMCO4, LINC01588, ZNF268,
EMC9, VSTM2B, CLCF1, IER3IP1, TRIM5, NRP2, IGFBP5, MAP2K1, NIPAL3, EXTL3, RNF7, MRGPRG, EPHB1, BCO2, PCBP2, GJD3, NME9, CYP1B1, IHH, DNMT3A, G3BP1, GYG1, SORCS2, SNORD111B, ZNF280A,
TMTC2, VEZT, CDK9, GSTZ1, RGS20, WNT9A, RFESD, QDPR, TPR, ALG10, P2RY1, KNL1, SRP9, NR2F1-AS1, CRB2, ALKBH4, SUGT1, KLHDC9, NDUFB10, CLDN6, LOC388796, ZCCHC8, MTMR6, MRPL42, ZFP36L1,
MORF4L2, IFT38, ABCA10, MZT2B, CACYBP, PRSS30P, KCTD18, SMARCC2, FAM177B, SLC61A1, SLC7A5, NBPF10, LOC100506783, ZBTB39, APOE, SIRT3, LOC283104, ST13P4, FAF2, GPER1, HSD17B6, SFTPA1, NMB, C1orf115, TUBGCP2

Gene list: CTCF HCT116 hg19
